# L-serine metabolic process

Organism: Homo sapiens
Source: Harmonizome dataset GO Biological Process Annotations 2025
Set type: biological process
Association: gene-biological process associations from curated gene annotations
Measurement: association by literature curation

The chemical reactions and pathways involving L-serine, the L-enantiomer of serine, i.e. (2S)-2-amino-3-hydroxypropanoic acid. (Gene Ontology, GO_0006563)

Genes (11):
SERINC3 PSPH SHMT1 PSAT1 SDSL AGXT SRR SBDS SHMT2 LOC102724560 SERINC5

Link: http://amigo.geneontology.org/amigo/term/GO:0006563
